# Glutathione conjugation

Organism: Homo sapiens
Source: Harmonizome dataset Reactome Pathways 2024
Set type: pathway
Association: protein-pathway associations from curated pathways
Measurement: association by literature curation

Genes (36):
- GSTA2 (glutathione S-transferase alpha 2)
- OPLAH (5-oxoprolinase, ATP-hydrolysing)
- CHAC2 (ChaC glutathione specific gamma-glutamylcyclotransferase 2)
- GGT5 (gamma-glutamyltransferase 5)
- GSTT2 (glutathione S-transferase theta 2 (gene/pseudogene))
- GSTA5 (glutathione S-transferase alpha 5)
- GCLM (glutamate-cysteine ligase modifier subunit)
- GCLC (glutamate-cysteine ligase catalytic subunit)
- GSTT1 (glutathione S-transferase theta 1)
- CNDP2 (carnosine dipeptidase 2)
- GSS (glutathione synthetase)
- GSTT2B (glutathione S-transferase theta 2B)
- GGCT (gamma-glutamylcyclotransferase)
- CHAC1 (ChaC glutathione specific gamma-glutamylcyclotransferase 1)
- MGST1 (microsomal glutathione S-transferase 1)
- GSTO1 (glutathione S-transferase omega 1)
- GSTM3 (glutathione S-transferase mu 3)
- MGST3 (microsomal glutathione S-transferase 3)
- GSTZ1 (glutathione S-transferase zeta 1)
- GSTA1 (glutathione S-transferase alpha 1)
- GSTK1 (glutathione S-transferase kappa 1)
- MGST2 (microsomal glutathione S-transferase 2)
- GSTA4 (glutathione S-transferase alpha 4)
- GSTM4 (glutathione S-transferase mu 4)
- GGT1 (gamma-glutamyltransferase 1)
- GSTM2 (glutathione S-transferase mu 2)
- GSTO2 (glutathione S-transferase omega 2)
- GSTP1 (glutathione S-transferase pi 1)
- GSTA3 (glutathione S-transferase alpha 3)
- GGT6 (gamma-glutamyltransferase 6)
- HPGDS (hematopoietic prostaglandin D synthase)
- GSTM5 (glutathione S-transferase mu 5)
- GGT7 (gamma-glutamyltransferase 7)
- GSTM1 (glutathione S-transferase mu 1)
- AKR1A1 (aldo-keto reductase family 1 member A1)
- ESD (esterase D)

Link: https://reactome.org/PathwayBrowser/#/R-HSA-156590
